Organism: Mus musculus
Source: DoRothEA, low-confidence levels D and E
Confidence scale: A (highest, curated) to E (lowest, predicted from motifs or co-expression)

Confidence E, positive mode of regulation (1067):
Trim14, Tpcn1, Cxxc1, Rabl2, G6pdx, Slc24a1, Vsig10, Ccdc61, Nicn1, Vps52, Tubgcp6, Commd9, Pdzd11, Zfy2, Zfpl1, Nfatc2ip, Wdr73, Mr1, Cyp4a10, Prr14l, Xrcc1, Dvl2, Atp9b, Rell2, Pde6b,
Trmt2a, Rnf215, Tceanc2, Gga3, Nipsnap1, Pafah1b3, Dele1, Mfsd11, Ik, Nfrkb, Pigg, Slc36a1, Tab1, Pex26, Porcn, Prom2, Dhrs1, Mcm3, Slc38a10, Rmnd5b, Wrap73, Ermp1, Rabep2, Dcps, Arid1a,
Arhgef11, Phf19, Casp2, Pigv, Erp29, Pak4, Ddx41, Zfp212, Sh2b1, Dsn1, Tada3, Cyb561d2, Gigyf1, Hexa, Gnptg, Anp32a, Abhd12, Mzf1, Rab8a, Ppil2, Sp1, Slc12a9, G6pd2, Mbd6, Rilpl2,
Edc4, Cln3, Rpusd3, Zfp64, Asl, Gba1, Trim41, Acaa1b, Tpgs2, Eml2, Vps39, Prpf6, Lrch4, Tctn1, Itfg2, Fbxo46, Mppe1, Idh3b, Nosip, Vma22, Uvssa, Cabin1, Zfyve26, Gstk1, Pabir2,
Otud5, Ercc3, Coq8b, Pafah2, Sgsh, Tmem179b, Taf6l, Stard5, Bbs1, Capn1, Tecpr1, Cndp2, Dhx58, Map2k5, Rab5b, Hdac6, Ciz1, Cacnb3, Dmap1, Madcam1, Mcm7, Ssh3, Tecr, Cdipt, Tmem175,
Fbxl9, Slc16a8, Cdk5rap2, Sphk2, Poc5, Ints9, Srcap, Med29, Ctns, Abhd14b, Dbnl, Cnpy3, Neil1, Ephb6, Mutyh, Med25, Ap4b1, Lamp1, Nek8, Fcsk, Aldh3b1, Wdr24, Arhgap19, Mettl27, Cstpp1,
Tctn2, Paqr4, Fzr1, Zc3h4, Dhtkd1, Tbc1d9b, Bcl9, Xylt2, Retreg3, Pla2g4b, Arrdc1, Agpat1, Stil, Polr2g, Smarcc2, Wdr6, Rarg, Rbl1, Incenp, Ctsa, Tsc2, Card14, Ambra1, Swsap1, Tamm41,
Spryd4, Stard3, Aph1b, Zfp740, Faap100, Men1, Dok1, Cdk5rap3, Pfas, Ccdc97, Trim11, Ndor1, Poll, Smpd3, Ranbp10, Cep164, Meak7, Cd27, Tysnd1, Proca1, Trp53, Drg2, Med24, Fbxl19, Fancg,
Ric8a, Keap1, Grn, Rfxank, Unc93b1, Slc41a3, Mus81, Pigb, P2rx4, Efs, Cyth2, Fancd2, Cul7, Tmem39b, Prkcsh, Lcn12, Gemin8, Dis3l2, Slc35e2, Sugp1, Mplkip, Pabpc1l, Slx4, Peg12, Atp13a1,
Vamp2, Ces3a, Dgkq, Nprl3, Pla2g15, Vps35l, Wwp2, Ms4a4a, Rbm45, Rnf214, Nelfb, Klc4, Dnase2a, Creb3l4, Ces4a, Atg7, Ivd, Tmem131, Mapkbp1, Tfap4, Dcakd, Rabggta, Sppl2b, Atat1, Dpp9,
Mcm3ap, Plcd1, Agrn, Kntc1, Usp20, Mri1, Trappc1, Polm, Abca2, Ppp6r2, Pld2, Glb1l, Scnm1, Sigmar1, Mospd3, Slamf8, Dzank1, Hexim2, Hmgn1, Reep4, Mrpl49, Maea, Irf5, Ccdc120, Cdc23,
Man2b1, Clstn1, Zfp446, Pick1, Pop5, Arap1, Ctps2, Mthfsd, Pold4, Stat6, Cyp4a31, Setdb1, Abhd16a, Fbxw9, Tcf3, Stxbp2, Usp40, Slc25a11, Mms22l, Fam98c, Rnh1, Prxl2b, Bcl2l12, Tyk2, Uba1,
Llgl2, Tmem161a, Acin1, Wdr90, Rex1bd, Nup62, Mpnd, Ptpn18, Pgls, Csk, Arhgef19, Wdr83os, Gtpbp2, Alg12, Cybc1, Vps26b, Limk1, Dalrd3, Nudt22, Jrk, Them6, Vps11, Lmf1, Traip, Aph1a,
Fhod1, Ube4b, Armh3, Thada, Chtop, Abat, Mapk3, Slc35e3, Tnfsf13, Fkbp15, Gmpr2, Tmco6, Nagk, Parp4, Ptpn6, Stpg3, Stk16, Nthl1, Btbd2, Reep6, Ccdc77, Trmt2b, Scimp, Morn4, Arfgap2,
Rnaseh2a, Tars2, Repin1, Gmip, Vps41, Mknk1, Tapbpl, Cad, Slc33a2, Ncapd2, Pold1, Sars2, Sipa1l3, Slx4ip, Arhgap11a, Vipas39, Atxn2l, Fuz, Accs, Pced1a, Abcc10, Exoc1, Cep89, Adcy6, Eif2b1,
Qpctl, Dnmt3b, Ucp2, Coq10b, Rab4b, Tprn, Pld3, Eri2, Nudt18, Pask, Cep72, Ccdc142, Clns1a, Aamp, 4931414P19Rik, Iqsec2, Abhd15, Ppox, Wdr59, Hps1, Slc35h1, Aptx, Llgl1, Tmpo, Nipal2,
Kdelr1, Catsperg1, Coro1b, Map3k12, Pex11g, Brd9, Sf3b4, Slc16a5, Haus4, Traf7, Pigo, Recql4, Mlst8, Ring1, Ap2m1, Wdr70, Chmp2a, Nisch, Man1b1, Ap3b2, Mtmr14, Fbh1, Alkbh6, Hnmt, Arsa,
Mta3, Nagpa, Cep250, 0610030E20Rik, Acaa1a, Snrnp35, Fars2, Fam78a, Tepsin, Slc37a2, Txnrd2, Psap, Frat1, Itpa, Rer1, Madd, Naaa, Brat1, Mpv17, Dctn1, Rnpep, Fbxo41, Prr11, Ranbp3, Phykpl,
Pdcd6, Eif2d, Shmt1, Pola2, Ldlrap1, Pgap2, Nfyc, Kyat1, Hdac1, Brd3os, Phc1, Fam120b, Rxrb, Ap2a2, Efcab11, Elac2, Ppip5k1, Cyb5rl, Mcm2, Sdf4, Grtp1, Stat2, Nelfa, Smpd2, Lbhd1,
Arhgef18, Rpgrip1l, Tkfc, Spaca9, H1f10, Zbtb48, Snapc4, Lig1, Snrnp200, Nudt16l1, Ino80e, Tmem254, Gpank1, Ccndbp1, Zfp839, Araf, Tbc1d22a, Fhip1b, Chtf18, Ccdc24, Coq4, Atxn7l1, Josd2, Mcoln1, Cyp4a32,
Vmac, Neu1, Ptpn23, Poldip3, Amdhd2, Iqck, Lman2, Spg11, Sufu, Slc25a35, Prpsap2, Nadsyn1, Mea1, Mtx1, 2310033P09Rik, Suox, Fam3a, Ddx56, Ces3b, Kif22, Fdps, Abr, Anapc2, Acot8, Arsg,
Ogfod3, Ripk3, Tnrc18, Daxx, Wdr27, Rab40c, Smg7, Tapbp, Thtpa, Tonsl, Aars2, Rnf44, Ctbp1, Gatb, Eprs1, Pigq, Hfe, Zfp41, Arl6ip6, Plxnb2, Tdp1, Spag8, Ghdc, Zfp523, Hmgcl,
Rgs14, Rinl, Zbtb22, Trip4, Gpatch8, Whr1, Scap, Bax, Acad9, Necap2, Cog7, Tor3a, Usp19, Rbm10, Zfp646, Rsph3a, Nrde2, 3110040N11Rik, Arhgap33, Rnf40, Commd4, Wdr83, Htt, Bscl2, Pycard,
Cplane2, Ctdsp1, Scamp2, Ap1b1, Zfp282, Hars2, Scamp4, Ncstn, Smarcal1, Chd8, Mtg2, Abcc5, Zmiz2, Cc2d1a, Smarcd1, Bag6, Vac14, Yipf3, Edc3, Cep131, Gtf3c2, Zfp512b, Lrrc61, Notch2, Rhof,
Ndufv1, Bckdha, Cyb5r1, U2af2, Slc26a1, Chmp1a, Anapc5, Ulk3, Bpnt1, Kctd13, Galns, Kif12, Tmem53, Ttc12, Mindy1, P4htm, Stk36, Tmem127, Cog4, Ppp5c, Armc7, Otub1, Tesk2, Depdc5, Psd4,
Washc2, Skic2, Zmym3, Tmem79, Smug1, Lsr, Aspm, Cntrob, Dhx16, Card9, Wdr54, Zfp414, Tradd, Adam15, Cnnm3, Mgst2, Cmtr1, Tcp1, Mcm9, Qtgal, Pih1d1, Sf3b2, Qrich1, Kdm2b, Akr1a1,
Acy1, Tspan14, LTO1, Sirt5, Cyb561a3, Pigs, Prpf40b, Sfi1, Usp4, Pole, Pnkp, Ncapd3, Tom1, Dffb, Rad51d, Apex2, Coq5, Lpin3, Mrps27, Exoc3, Rnf123, Proser3, Add1, Kifc2, Zfp384,
Trappc12, Mst1, Dusp28, Cc2d1b, Slc44a2, Mogs, Unkl, 2610028H24Rik, Rufy1, Rpap1, Sympk, Tubgcp2, Gaa, Rfc5, Isca2, Fn3krp, Numa1, Uba7, Nvl, Slc9a8, Gchfr, Cdk5, Unk, Nup210, Rsph3b,
Wdr81, Pomt2, Pola1, Cyp4a30b, Zdhhc24, Slc37a4, Snx12, Prmt7, Tmem44, Osbpl7, Rpa1, Ercc2, Supt20, Slc68a1, Trafd1, Ccdc22, B3galt4, Haus5, 5730455P16Rik, Atp6ap1, Dcaf15, Dnmt1, Gtf3c5, Plcb2, Smim7,
Retreg2, Arhgef1, Grid2ip, Dgcr2, Cnpy2, Trrap, Nup93, Akt2, Ap4m1, Nelfe, Adck5, Arhgap1, Acsf3, Acad12, Ctsd, Lhx4, Kdm4a, Plxnb1, Mink1, Scpep1, Ube3b, Tex264, Slc29a3, Telo2, Ubxn11,
Ints1, Patz1, C2cd3, Borcs6, Trpm4, Tarbp2, Sema4g, Rccd1, Abhd11, Ccar2, Rft1, Ganab, Hectd3, Aldh16a1, Hps4, Clba1, Ddr1, Vps16, Pi4kb, Eef2kmt, Pcyox1l, Tmem69, Sap130, Naga, Ppp1r3e,
Dpf2, Ap5b1, Raly, Hcn3, Pigm, Dtymk, Slc25a14, Ing4, BC024978, Igsf8, Nmral1, Npc2, Gpkow, Vrk3, Ehmt1, Psme3ip1, Rnf26, Scrn2, Slc35d2, Manba, Atg16l2, Msh5, Ehmt2, Zfyve19, Chst12,
Fchsd1, Prmt2, Emc10, Letmd1, Tmco4, Wdr91, Nlrx1, Yipf2, Cchcr1, Lrrc56, Slc38a6, Mks1, Trim66, Sh3glb2, Cops7a, Iqcc, Dcaf11, Irak4, Prr12, Zfp408, Tex9, Ttc9c, Krtcap2, Mau2, Ap1s1,
Tor2a, Slc49a3, Acad10, Exoc7, Unc45a, Gusb, Rrp7a, Dyrk1b, Bsdc1, Cd4, Szt2, Crtc1, Clcn7, Map2k7, Ubtf, Rnf43, Apeh, Mettl25b, Tm7sf3, Morn1, Prkcz, Ap1g2, Tmem109, Dcaf7, Snx15,
Ptcd3, Pbx2, Zswim8, Dnajc17, Drc4, Glb1, Tmem63a, Wdr31, Recql5, Mark2, Gtpbp3, Mgme1, Gpr107, Ing5, Snx17, Tmem94, Ogfod2, Rnf170, Tbc1d17, Ermard, Commd5, Paox, Ppm1n, Rbfa, Gripap1,
Tmem101, Pigc, Hnrnpul1, Catsperg2, Spout1, Ptprf, Atp8b3, B3gnt9, Cdan1, Comt, Tbc1d13, Ip6k2, Lcmt1, Apbb3, Ikbke, Ddx23, Rad9a, Upf1, Strip1, Lsm14b, Dnmt3c, Cul9, Tmem234, Clcn2, Tmub2,
Dnal4, Glmp, Med11, Relch, Scaf1, Gle1, Dido1, Dnmt3a, Nudt1, Lrrc14, Plcb3, Parp3, Lmntd2, Timeless, Foxred2, Nudt5, Rnf216, Daglb, Mcm5, Xpc, Med12, Rhno1, B4galt7, Stk25, Dgka,
Vps33b, Foxred1, Mpi, Fbxl8, Tmem80, Wrap53, Ptpra, Pycr2, Atpaf2, Katnb1, Rfx1, Rnf167, Rogdi, Sfxn2, Scrib, Mroh1, Vars2, Aifm3, Bin2, Alox12, Elp6, Def8, Stk11ip, Tmem42, Pgap3,
Ccs, Rbck1, B9d1, Os9, Trim62, Sidt2, Rpp25l, Hdac3, Glyctk, Tmem107, D2hgdh, Eya3, Erbb2, BC017158, Cnot10, Ap1m1, Tmem8b, Lekr1, Galt, Spns1, Pygb, Aaas, Cers5, Tmem218, Naa40,
Prpf31, Ogg1, Ahcyl2, Lrrc45, Cnppd1, Nbeal2, Rbm19, Agfg2, Ppp2r5d, Ubap2, Chid1, Ermardl2, Plekhg4, Txn2, Als2cl, Fam110a, Gtf2f1, Parn, Ergic3, Abhd4, Tm9sf4, Fgd2, Sema4a, Tpp1, Mrpl43,
Vopp1, Ints3, Six5, Pias3, Septin8, Anxa4, AU040320, Il10ra, Nit1, Gorasp1, Mrpl53, Tk2, Fastk, Ncdn, Tcp11l1, Plekha6, Ephx2, Clptm1l, 2310061I04Rik, Wdr5b, Ankmy1, Zdhhc12, Clk2, Mms19, Wipi2,
Gga1, Rgl2, Ift140, Gpaa1, Urm1, Pop4, Ikbkb, Tmem18, Abtb1, Ptk7, Cnot3, Cdk9, Ano8, Chst14, Dhdds, Trim17, Slc16a13, Kat5, Mvb12a, Med16, Borcs8, Vill, Mief2, Man2b2, Ppcdc,
Aph1c, Tmem144, Hgs, Myo9b, Gpr108, Lrrc27, Zfy1, Tcta, Shkbp1, Ppp2r3d, Dnase1l1, Prrt3, Hacl2, L3mbtl1, G6pc3, Lrfn3, Jade2

Transcription factor: Atf6b (activating transcription factor 6 beta)
